# CDK19 (cyclin dependent kinase 19)

Organism: Homo sapiens
Source: KEA3, prePPI library
Content: binding partners predicted by PrePPI

Interacting proteins (195):
AKT3, ANKMY2, APOD, ATAD2, AURKA, AZGP1, BCL6, BMPR2, BRAF, CCNA1, CCNA2, CCNB1, CCNC, CCND1, CCND2, CCND3, CCNE2, CCNI, CCNL2, CCNT1, CCNT2, CCNY, CDK11A, CDK11B, CDK13,
CDK2, CDK3, CDK7, CDK8, CDK9, CHD1, CHD2, CHEK1, CKS1B, CLK1, CLK2, CLK4, CLU, CNOT4, CNOT6, CNOT6L, CNPPD1, COMMD4, CPSF6, CPSF7, CSNK2A1, CSNK2A2, CSNK2A3, CTCF, CTR9,
CUTA, CYRIB, DNAJC8, DVL2, DVL3, DYRK1A, DYRK1B, DYRK2, DYRK3, EIF2A, EIF3F, EPHB1, ERC1, ERN1, FKBP15, GAK, GNAQ, GNB1, GPN1, GSK3B, H2AZ1, H2AZ2, HDAC1, HIRA, ING4,
ING5, INTS2, KAT2B, KAT5, KMT2A, LSM14A, MAP2K7, MAP3K2, MAP3K7, MAP4K4, MAPK1, MAPKAPK2, MARK2, MASP1, MED1, MED10, MED11, MED12, MED12L, MED13, MED13L, MED14, MED15, MED16, MED17,
MED18, MED19, MED20, MED21, MED22, MED23, MED24, MED26, MED27, MED28, MED29, MED30, MED31, MED4, MED6, MED7, MED8, MED9, MESD, MIB1, MINK1, MLH1, MORF4L2, MRPS31, MSH6,
MTMR6, MYCBPAP, MYEF2, NEK1, NEK11, NEK2, NEK3, NEK4, NEK6, NEK7, NEK8, NEK9, NIFK, NIPBL, NLK, PAK1, PAK2, PDPK1, PFDN5, PIP, POLR2A, PPP2R5C, PPP6C, PRKAA1, PRKAA2,
PRKACA, PRKACB, PRKACG, PRKAR2A, PRKAR2B, PRKX, PSEN1, PXK, RAB6A, RAF1, RAP1A, RB1, RB1CC1, RBL1, RBL2, RIOK2, RIOK3, RNPC3, RPL27A, SGK3, SMARCA2, SMARCA4, SMARCA5, SMARCC1, SMARCC2,
SMC3, SRSF7, STK3, STK38, STK4, SUZ12, SYMPK, TAOK1, TCEA1, TCEA2, TCEA3, TNIK, TNKS, ULK1, ULK2, ULK3, USP22, VPS72, YWHAE, ZC3H13
